# cytosolic ribosome hibernation

Organism: Canis lupus familiaris
Source: Gene Ontology annotations
Aspect: biological process
Evidence codes: IBA biological aspect of ancestor

A cellular process that results in the silencing of ribosomes in quiescent cells. Quiescence takes place when cells encounter unfavorable conditions and cease to grow in bacteria and yeast. It also takes place in some specialized cells in higher eukaryotes, such as eggs. Ribosomes in a hibernation state are kept silent via association with proteins with inhibitory and protective functions.

Genes annotated directly (2):
- A0A8I3P1P7: involved in, IBA
- DAPL1 (death associated protein like 1): involved in, IBA

Identifier: GO:0141014
Synonyms: ribosome hibernation
Parent terms: is a negative regulation of cytoplasmic translation
